# microtubule organizing center part (GO:0044450)

Organism: Danio rerio
Source: FishEnrichr library GO Cellular Component 2018
Set type: genes annotated to a Gene Ontology cellular component

Genes (43):
- agbl2 (AGBL carboxypeptidase 2)
- alms1 (ALMS1 centrosome and basal body associated protein)
- bccip (BRCA2 and CDKN1A interacting protein)
- cby1 (chibby 1, beta catenin antagonist)
- ccdc92 (coiled-coil domain containing 92)
- ccnf (cyclin F)
- ccsapa (centriole, cilia and spindle associated protein a)
- ccsapb (centriole, cilia and spindle associated protein b)
- cep131 (centrosomal protein 131)
- cep162 (centrosomal protein 162)
- cep19 (centrosomal protein 19)
- cep290 (centrosomal protein 290)
- cep41 (centrosomal protein 41)
- cep63 (centrosomal protein 63)
- cep76 (centrosomal protein 76)
- cep83 (centrosomal protein 83)
- cep89 (centrosomal protein 89)
- cetn2 (centrin 2)
- cetn3 (centrin 3)
- cfap20 (cilia and flagella associated protein 20)
- cfap263 (cilia and flagella associated protein 263)
- cpap (centrosome assembly and centriole elongation protein)
- dzip1l (DAZ interacting zinc finger protein 1 like)
- efcab11 (EF-hand calcium binding domain 11)
- ift52 (intraflagellar transport 52 homolog (Chlamydomonas))
- ift88 (intraflagellar transport 88 homolog)
- katnb1 (katanin regulatory subunit B1)
- nedd1 (NEDD1 gamma-tubulin ring complex targeting factor)
- nin (ninein (GSK3B interacting protein))
- plk4 (polo-like kinase 4 (Drosophila))
- rttn (rotatin)
- sass6 (SAS-6 centriolar assembly protein)
- saxo2 (stabilizer of axonemal microtubules 2)
- saxo6 (stabilizer of axonemal microtubules 6)
- sdccag8 (SHH signaling and ciliogenesis regulator sdccag8)
- si:ch211-185a18
- si:dkey-23f9
- si:dkeyp-20g2
- sirt2 (sirtuin 2 (silent mating type information regulation 2, homolog) 2 (S. cerevisiae))
- spice1 (spindle and centriole associated protein 1)
- stil (STIL centriolar assembly protein)
- tcp10 (t-complex protein 10)
- zmynd10 (zinc finger, MYND-type containing 10)
